Organism: Homo sapiens
Source: Harmonizome dataset CORUM Protein Complexes
Set type: protein complex
Association: protein-protein complex associations from curated complexes
Measurement: association by literature curation

Genes (12):
- PCNA (proliferating cell nuclear antigen)
- POLA1 (DNA polymerase alpha 1, catalytic subunit)
- POLA2 (DNA polymerase alpha 2, accessory subunit)
- POLD1 (DNA polymerase delta 1, catalytic subunit)
- POLD2 (DNA polymerase delta 2, accessory subunit)
- POLD3 (DNA polymerase delta 3, accessory subunit)
- POLD4 (DNA polymerase delta 4, accessory subunit)
- PRIM1 (DNA primase subunit 1)
- PRIM2 (DNA primase subunit 2)
- RFC1 (replication factor C subunit 1)
- RPA1 (replication protein A1)
- TOP1 (DNA topoisomerase I)

Set: DNA synthesome complex (13 subunits)
Link: http://mips.helmholtz-muenchen.de/genre/proj/corum/complexdetails.html?id=1098
